# L-cysteine transmembrane transporter activity

Organism: Bos taurus
Source: Gene Ontology annotations
Aspect: molecular function
Evidence codes: IBA biological aspect of ancestor; IEA electronic annotation; ISS sequence or structural similarity

Enables the transfer of L-cysteine from one side of a membrane to the other.

Genes annotated directly (2):
- MFSD12 (major facilitator superfamily domain containing 12): enables, IEA
- SLC1A1 (solute carrier family 1 member 1): enables, IBA; IEA; ISS

Identifier: GO:0033229
Parent terms: is a sulfur amino acid transmembrane transporter activity; is a neutral L-amino acid transmembrane transporter activity; is a L-amino acid transmembrane transporter activity
